Organism: Drosophila melanogaster
Source: Gene Ontology annotations
Aspect: molecular function
Evidence codes: IBA biological aspect of ancestor; IDA direct assay; IEA electronic annotation; IMP mutant phenotype; ISS sequence or structural similarity

Genes annotated directly (1):
- CG4045 (uncharacterized protein): enables, IMP PMID:39317727; IEA; ISS; IBA

Complexes and other annotated entities (1):
- CG4045 (uncharacterized protein): enables, IMP PMID:39317727; IEA; ISS; IBA

GO term: tRNA (guanine(46)-N7)-methyltransferase activity
Catalysis of the reaction: guanosine46 in tRNA + S-adenosyl-L-methionine = N7-methylguanosine46 in tRNA + S-adenosyl-L-homocysteine.
Identifier: GO:0008176
Synonyms: tRNA (guanine(46)-N7-)-methyltransferase activity; tRNA (guanosine(46)-N(7))-methyltransferase activity; tRNA (guanosine(46)-N7)-methyltransferase activity; tRNA (guanosine(46)-N7-)-methyltransferase activity
Parent terms: is a tRNA (guanine) methyltransferase activity
